# FEZF1 (FEZ family zinc finger 1) (part 1 of 2)

Organism: Homo sapiens
Source: TFLink, small- and large-scale evidence

Targets (5480):
A1BG, AAAS, AADAT, AAK1, AAMDC, AAR2, AARS1, AARS2, AASDHPPT, AATF, ABCA10, ABCA4, ABCA7, ABCB8, ABCB9, ABCD3, ABCF3, ABCG5, ABHD12, ABHD16A, ABHD17B, ABHD2, ABI1, ABLIM1, ABLIM2,
ABR, ABRACL, ABRAXAS2, ABTB2, ABTB3, ACACA, ACAD8, ACAP1, ACAP2, ACBD5, ACD, ACIN1, ACKR2, ACLY, ACO1, ACOT13, ACOT8, ACOX3, ACP2, ACP3, ACP6, ACRBP, ACSF3, ACSL1, ACSL4,
ACSS2, ACTA2, ACTB, ACTBL2, ACTL6A, ACTL6B, ACTMAP, ACTN1, ACTN2, ACTN4, ACTR10, ACTR1B, ACTR2, ACTR3, ACTR8, ACVR1, ACVR1B, ACVR1C, ACVR2A, ACVR2B, ACYP2, ADAM10, ADAM15, ADAM22, ADAMTS1,
ADAMTS15, ADAMTS3, ADAMTS6, ADAMTS9, ADAMTSL5, ADAP2, ADAR, ADAT1, ADAT2, ADCK2, ADCK5, ADCY1, ADCYAP1R1, ADD1, ADD2, ADD3, ADGRA2, ADGRB2, ADGRF3, ADGRG1, ADGRL1, ADGRL2, ADGRL3, ADGRV1, ADIPOR1,
ADK, ADM, ADNP, ADNP2, ADORA1, ADORA2A, ADPRS, ADRA2C, ADRM1, ADSL, ADSS2, AEBP2, AEN, AFF1, AFF4, AFG2A, AGA, AGAP2, AGAP5, AGAP6, AGBL5, AGFG1, AGFG2, AGK, AGO3,
AGPAT1, AGPAT3, AGPAT4, AGTPBP1, AHCY, AHCYL1, AHCYL2, AHI1, AHSA1, AHSA2P, AJUBA, AK2, AK6, AKAP1, AKAP10, AKAP12, AKAP13, AKAP7, AKAP8L, AKNA, AKR1A1, AKR1B1, AKR1D1, AKT2, ALDH1A2,
ALDH1L1, ALDH3A2, ALDOA, ALDOC, ALG1, ALG10, ALG10B, ALG14, ALG1L1P, ALG2, ALG5, ALG6, ALKBH2, ALKBH5, ALKBH7, ALOXE3, ALX1, AMBRA1, AMDHD1, AMH, AMMECR1, AMOT, AMOTL1, AMOTL2, AMZ2,
ANAPC13, ANAPC15, ANAPC2, ANAPC5, ANG, ANGEL1, ANGEL2, ANK1, ANK2, ANK3, ANKDD1B, ANKFY1, ANKIB1, ANKRD1, ANKRD10, ANKRD11, ANKRD12, ANKRD13A, ANKRD17, ANKRD18B, ANKRD24, ANKRD27, ANKRD28, ANKRD34A, ANKRD35,
ANKRD40, ANKRD49, ANKRD50, ANKRD52, ANKRD54, ANKRD6, ANKRD7, ANKS1A, ANKS1B, ANKS3, ANKZF1, ANO3, ANO4, ANO6, ANO8, ANP32A, ANP32B, ANP32E, ANTXR2, ANXA11, ANXA2, ANXA2R, ANXA4, ANXA6, ANXA9,
AOC1, AOPEP, AP1G1, AP1M1, AP2A1, AP2M1, AP3B1, AP3D1, AP3M2, AP3S2, AP4B1, AP4M1, AP4S1, AP5M1, AP5S1, AP5Z1, APAF1, APBA3, APBB1, APBB2, APBB3, APC, APCDD1, APEX1, APH1A,
APLN, APLP2, APOBEC3B, APOBEC3C, APOBEC3D, APOBEC3H, APOH, APOL2, APOLD1, APOO, APOOL, APPL1, AQP4, AQP7, AQR, ARB2A, ARF3, ARF5, ARF6, ARFIP1, ARGLU1, ARHGAP1, ARHGAP11B, ARHGAP15, ARHGAP19,
ARHGAP21, ARHGAP24, ARHGAP26, ARHGAP27, ARHGAP28, ARHGAP29, ARHGAP32, ARHGAP4, ARHGAP40, ARHGAP45, ARHGAP5, ARHGDIA, ARHGEF1, ARHGEF10L, ARHGEF11, ARHGEF12, ARHGEF17, ARHGEF2, ARHGEF3, ARHGEF6, ARHGEF7, ARID1A, ARID1B, ARID3B, ARID4A,
ARID4B, ARID5B, ARIH1, ARIH2, ARK2N, ARL14EP, ARL15, ARL16, ARL2, ARL2-SNX15, ARL3, ARL5B, ARL6, ARL6IP1, ARL6IP6, ARMC1, ARMC10, ARMCX4, ARMCX6, ARMH1, ARPC4, ARPC4-TTLL3, ARPC5, ARPP19, ARRB1,
ARRB2, ARRDC1, ARRDC3, ARRDC4, ARSB, ARSK, ARTN, ARV1, ASAH1, ASAH2B, ASB2, ASB3, ASB5, ASB6, ASCC1, ASF1B, ASNS, ASPH, ASPHD1, ASS1, ASXL1, ASXL3, ATAD1, ATAD2B, ATE1,
ATF1, ATF5, ATF6, ATF7, ATF7-NPFF, ATF7IP, ATG16L1, ATG4A, ATG7, ATG9A, ATL1, ATN1, ATOH1, ATOX1, ATP11C, ATP13A4, ATP1A3, ATP1B2, ATP23, ATP2A3, ATP2B1, ATP2C1, ATP5F1A, ATP5F1B, ATP5F1C,
ATP5MC3, ATP5MJ, ATP5PF, ATP6AP2, ATP6V0A2, ATP6V0B, ATP6V0D1, ATP6V1A, ATP6V1C1, ATP6V1D, ATP6V1E1, ATP6V1E2, ATP6V1G2, ATP6V1G2-DDX39B, ATP6V1H, ATP9B, ATR, ATRNL1, ATRX, ATXN1, ATXN2, ATXN2L, ATXN3, ATXN7L1, ATXN7L2,
ATXN7L3, AURKA, AURKAIP1, AUTS2, AVPI1, AVPR1A, AVPR1B, AXIN2, AXL, AZI2, B3GALT4, B3GNT3, B3GNT5, B4GALNT1, B4GALNT3, B4GALT3, B4GALT6, B4GALT7, B9D1, BAALC, BACH1, BACH2, BAHD1, BAIAP2, BANF1,
BARD1, BARHL2, BASP1, BATF3, BAX, BAZ1A, BAZ1B, BAZ2A, BAZ2B, BBC3, BBOX1, BBS1, BBS12, BBS4, BBS9, BBX, BCAP29, BCAP31, BCAR1, BCAR3, BCAS2, BCAS3, BCAT1, BCAT2, BCKDHA,
BCL10, BCL11B, BCL2, BCL2L11, BCL2L13, BCL2L2, BCL3, BCL9, BCO2, BDKRB2, BDNF, BECN1, BET1L, BFSP1, BHLHE40, BHLHE41, BICC1, BICD1, BICDL1, BICDL2, BIN1, BIN3, BIRC3, BIRC5, BLM,
BLMH, BLOC1S5, BLOC1S5-TXNDC5, BLOC1S6, BLTP2, BLTP3B, BLVRB, BMAL1, BMAL2, BMI1, BMP3, BMP4, BMPER, BMPR1B, BMPR2, BMS1, BNC2, BNIP3L, BOD1, BOD1L1, BOLA1, BORCS7, BORCS7-ASMT, BORCS8, BPGM,
BPHL, BPNT1, BPTF, BRAT1, BRCA2, BRD2, BRD3OS, BRD4, BRD9, BRF2, BRI3, BRINP2, BRIX1, BRK1, BRME1, BRMS1, BRWD1, BSCL2, BSG, BTC, BTK, BTRC, BUD13, BUD31, BYSL,
C10orf71, C11orf96, C12orf76, C14orf93, C17orf100, C17orf67, C17orf75, C18orf21, C18orf32, C19orf12, C19orf25, C19orf38, C19orf47, C19orf53, C1D, C1orf105, C1orf185, C1orf52, C1orf54, C1orf74, C1QL3, C1QTNF1, C22orf15, C22orf31, C22orf39,
C22orf46P, C2CD5, C2orf92, C3orf38, C3orf52, C4orf36, C5AR1, C5orf24, C6orf132, C6orf62, C6orf89, C8orf82, C9, C9orf85, CAB39L, CABLES1, CABLES2, CABP1, CACHD1, CACNA1A, CACNA1D, CACNA2D1, CACNA2D3, CACNB2, CACNB4,
CACNG2, CACUL1, CACYBP, CADM1, CADPS2, CALCB, CALCOCO1, CALCOCO2, CALD1, CALM1, CALM2, CALM3, CAMK1, CAMK2D, CAMK2N2, CAMKK2, CAMKMT, CAMSAP2, CAMTA2, CANT1, CANX, CAP1, CAPN1, CAPN2, CAPN5,
CAPN7, CAPNS1, CAPRIN2, CAPS2, CAPZA2, CARD10, CARD19, CARD6, CARMIL1, CARMIL2, CARNMT1, CARS2, CASC3, CASP8, CASP9, CASQ1, CAST, CASTOR1, CASTOR3P, CATSPERD, CATSPERE, CATSPERG, CBFA2T2, CBFB, CBLB,
CBLL1, CBR1, CBR3, CBR4, CBX1, CBX2, CBX3, CBX4, CBX5, CC2D1A, CC2D1B, CCAR1, CCAR2, CCBE1, CCDC107, CCDC112, CCDC117, CCDC12, CCDC146, CCDC15, CCDC150, CCDC157, CCDC159, CCDC163, CCDC169,
CCDC171, CCDC174, CCDC175, CCDC18, CCDC184, CCDC190, CCDC191, CCDC192, CCDC194, CCDC24, CCDC28A, CCDC3, CCDC32, CCDC38, CCDC43, CCDC57, CCDC59, CCDC62, CCDC66, CCDC68, CCDC77, CCDC8, CCDC85C, CCDC88A, CCDC88C,
CCDC9, CCDC9B, CCN1, CCNB3, CCNC, CCND1, CCNE1, CCNE2, CCNG1, CCNG2, CCNJ, CCNK, CCNL1, CCNO, CCNT1, CCPG1, CCR10, CCSAP, CCSER1, CCSER2, CCT2, CCT3, CCT6B, CCT7, CCT8,
CD276, CD300LG, CD37, CD46, CD68, CD83, CD9, CD99L2, CDA, CDADC1, CDC123, CDC14A, CDC14B, CDC23, CDC25A, CDC25C, CDC27, CDC42, CDC42BPA, CDC42EP3, CDC42EP4, CDC42SE1, CDC42SE2, CDC45, CDC50A,
CDC5L, CDC6, CDC73, CDCA2, CDCA3, CDCA4, CDCA5, CDCA7L, CDH2, CDH26, CDHR2, CDIPT, CDK1, CDK11A, CDK12, CDK16, CDK19, CDK20, CDK4, CDK5, CDK5RAP1, CDK5RAP2, CDK5RAP3, CDKAL1, CDKL1,
CDKL3, CDKL5, CDKN1A, CDKN1B, CDKN2A, CDKN2B, CDKN2C, CDNF, CDR2L, CDS1, CDS2, CDV3, CDX2, CEACAM21, CEBPA, CELF1, CELF2, CELF6, CEMP1, CENPF, CENPH, CENPI, CENPK, CENPL, CENPM,
CENPP, CENPU, CEP112, CEP120, CEP162, CEP192, CEP250, CEP350, CEP41, CEP55, CEP57, CEP57L1, CEP68, CEP95, CEP97, CERCAM, CERKL, CERS5, CERS6, CFAP107, CFAP119, CFAP20, CFAP20DC, CFAP251, CFAP276,
CFAP298, CFAP298-TCP10L, CFAP36, CFAP52, CFAP57, CFDP1, CFI, CFLAR, CGA, CGGBP1, CGN, CH25H, CHAC2, CHAF1A, CHCHD4, CHCT1, CHD2, CHD3, CHD6, CHD7, CHD8, CHD9, CHDH, CHEK1, CHEK2,
CHERP, CHFR, CHI3L1, CHIT1, CHLSN, CHMP1A, CHMP1B, CHMP4B, CHMP4C, CHMP6, CHMP7, CHP1, CHPF2, CHRAC1, CHRNB1, CHRNB4, CHST11, CHST15, CHSY1, CHSY3, CHTOP, CIAO1, CIAO2A, CIART, CIC,
CILK1, CIMAP3, CIMIP6, CINP, CIP2A, CIPC, CIRBP, CISD1, CISD3, CIT, CITED1, CKAP5, CKB, CKLF, CKS1B, CLASP1, CLASP2, CLCN3, CLDN12, CLDN23, CLDN4, CLDN7, CLEC16A, CLIC1, CLIC4,
CLK2, CLN3, CLN5, CLN8, CLOCK, CLPB, CLPP, CLPTM1, CLSTN1, CLSTN3, CLTB, CLTC, CLTCL1, CLUH, CLVS2, CLYBL, CNBD2, CNBP, CNIH3, CNIH4, CNN2, CNN3, CNNM4, CNOT2, CNOT3,
CNOT6, CNOT8, CNOT9, CNPPD1, CNPY2, CNPY3, CNRIP1, CNTD1, CNTLN, CNTNAP1, CNTNAP2, CNTROB, COA3, COA6, COASY, COBL, COBLL1, COG2, COG3, COG4, COG5, COG6, COG7, COG8, COIL,
COL13A1, COL14A1, COL17A1, COL25A1, COL27A1, COL4A5, COL4A6, COL6A5, COL8A1, COMMD1, COMMD3, COMMD3-BMI1, COMMD6, COPA, COPB2, COPE, COPS2, COPS3, COPS4, COPS5, COPS7A, COPS7B, COPS8, COPS9, COPZ1,
COQ10B, COQ4, COQ5, COQ7, COQ8B, CORIN, CORO1C, CORO2A, COTL1, COX11, COX14, COX15, COX16, COX20, COX4I1, COX5A, COX5B, COX6C, COX7A2, COX7A2L, COX8A, COXFA4, CPA2, CPAP, CPE,
CPEB4, CPNE1, CPNE2, CPNE8, CPS1, CPSF1, CPSF2, CPSF3, CPSF6, CPT1C, CPT2, CR1L, CRAT, CRBN, CREB3L4, CREB5, CREBL2, CRELD1, CREM, CRHR1, CRK, CRLF3, CRMP1, CRTAP, CRTC3,
CRYGN, CRYL1, CS, CSAD, CSF3, CSF3R, CSGALNACT1, CSGALNACT2, CSNK1D, CSNK2A2, CSPP1, CSRP1, CSRP2, CSTF1, CSTF2, CSTF2T, CSTF3, CSTPP1, CTBP2, CTCF, CTDNEP1, CTDP1, CTDSP1, CTDSP2, CTH,
CTIF, CTNNA1, CTNNAL1, CTNNB1, CTNND1, CTPS1, CTPS2, CTSB, CTU1, CTU2, CUEDC1, CUEDC2, CUL3, CUL4A, CUL4B, CUL7, CUTA, CUTC, CUX1, CWC25, CWC27, CX3CL1, CXCL2, CXCL8, CXXC4,
CXXC5, CYB561A3, CYB5B, CYB5D1, CYB5D2, CYB5R2, CYB5R5, CYBRD1, CYFIP2, CYP1A1, CYP20A1, CYP27A1, CYP2R1, CYP39A1, CYP4V2, CYP4X1, CYREN, CYSRT1, CYTH1, CYTH2, CYTIP, CZIB, D2HGDH, DAB1, DAB2,
DACH1, DACH2, DAD1, DAGLB, DAP3, DAPK3, DARS1, DAXX, DAZAP1, DBF4B, DBN1, DBNDD2, DBP, DCAF11, DCAF13, DCAF17, DCAF6, DCAF8, DCBLD2, DCLK1, DCLK2, DCLRE1A, DCLRE1B, DCP1A, DCPH1,
DCTN2, DCTN3, DCTN4, DCTN5, DCTN6, DCTPP1, DDB1, DDB2, DDHD1, DDI2, DDIT3, DDIT4, DDR1, DDX1, DDX10, DDX11, DDX17, DDX19B, DDX20, DDX24, DDX31, DDX39A, DDX39B, DDX3X, DDX41,
DDX47, DDX49, DDX5, DDX50, DDX51, DDX55, DDX59, DDX6, DEDD, DEDD2, DEF8, DEGS1, DEK, DELE1, DELEC1, DENND1B, DENND2A, DENND2B, DENND3, DENR, DEPDC4, DEPDC5, DEPDC7, DERA, DERL3,
DESI1, DET1, DGAT2, DGKA, DGKH, DGLUCY, DGUOK, DHDH, DHPS, DHRS1, DHRS12, DHRS13, DHRS3, DHTKD1, DHX15, DHX29, DHX32, DHX35, DHX36, DHX38, DHX58, DHX9, DIABLO, DICER1, DIMT1,
DIP2C, DIPK2A, DIS3L2, DISC1, DISP3, DIXDC1, DKK2, DLAT, DLC1, DLEU1, DLG1, DLG2, DLG3, DLL1, DLL3, DLX1, DLX6, DMAC2, DMAC2L, DMAP1, DMRTA1, DMXL1, DNA2, DNAAF10, DNAAF19,
DNAAF5, DNAAF8, DNAH12, DNAH14, DNAH2, DNAI4, DNAJB2, DNAJB4, DNAJB6, DNAJC11, DNAJC12, DNAJC14, DNAJC16, DNAJC24, DNAJC25, DNAJC25-GNG10, DNAJC27, DNAJC3, DNAJC5B, DNAJC6, DNAJC7, DNAJC9, DNM1L, DNM2, DNM3,
DNMBP, DNMT1, DNPEP, DNTTIP1, DOC2A, DOCK5, DOCK7, DOCK8, DOK6, DONSON, DOP1A, DORIP1, DPAGT1, DPCD, DPEP1, DPF1, DPH1, DPH3, DPH5, DPH7, DPM1, DPM3, DPP3, DPP8, DPP9,
DPY19L1, DPY19L2, DPY19L3, DPY19L4, DPYSL2, DR1, DRC4, DRC8, DRC9, DRD2, DRG2, DSE, DSP, DST, DSTN, DSTYK, DTD1, DTL, DTNA, DTNB, DTNBP1, DTWD1, DTX3, DUS1L, DUS2,
DUS4L, DUSP1, DUSP10, DUSP16, DUSP3, DUSP5, DUSP6, DUSP7, DUT, DVL2, DXO, DYNC1H1, DYNC1I1, DYNC1I2, DYNC2H1, DYNC2I1, DYNC2I2, DYNLRB2, DYNLT2, DYNLT3, DYRK1A, DYRK1B, DZANK1, DZIP1L, DZIP3,
E2F2, E2F3, E2F5, E2F6, E2F7, EAF1, EARS2, EBF1, EBNA1BP2, ECD, ECE1, ECH1, ECI1, ECSIT, EDARADD, EDC3, EDC4, EDN1, EDNRA, EDRF1, EEA1, EED, EEF1A1, EEF1AKMT2, EEF1AKMT3,
EEF1E1, EEF2K, EEIG2, EFCAB10, EFCAB14, EFCAB7, EFHB, EFHC1, EFNA1, EFNA3, EFNA4, EFNA5, EFR3A, EFTUD2, EGFLAM, EGFR, EGLN1, EGLN2, EGR1, EGR2, EHBP1, EHHADH, EIF1, EIF1AD, EIF1AX,
EIF1B, EIF2AK3, EIF2B1, EIF2B2, EIF2B3, EIF2B4, EIF2B5, EIF2D, EIF2S1, EIF2S2, EIF2S3, EIF3A, EIF3D, EIF3E, EIF3F, EIF3K, EIF3L, EIF4A2, EIF4E2, EIF4E3, EIF4ENIF1, EIF4G1, EIF4G3, EIF4H, EIF5,
EIF5A, EIF6, ELAPOR1, ELAPOR2, ELAVL1, ELAVL2, ELF1, ELF2, ELK1, ELK4, ELL2, ELMOD3, ELN, ELOA, ELP2, ELP3, ELP4, ELP5, ELP6, ELSPBP1, EMC4, EMC8, EME1, EME2, EMG1,
EML1, EML2, EMP1, EMSY, EMX2, EN2, ENAH, ENC1, ENDOG, ENDOV, ENKD1, ENO3, ENO4, ENOPH1, ENOSF1, ENPP1, ENPP2, ENPP3, ENPP5, ENSA, ENTPD6, ENTPD8, EOLA2, EP400, EP400P1,
EPAS1, EPB41, EPB41L2, EPB41L3, EPB41L4B, EPC1, EPCAM, EPG5, EPHA2, EPHA3, EPHA4, EPHA7, EPM2A, EPN2, EPOR, EPRS1, EPS15, EPS8, ERAL1, ERAP1, ERBB2, ERBB3, ERC1, ERC2, ERCC1,
ERCC3, ERCC5, ERCC6, ERCC6L2, ERCC8, ERG28, ERGIC1, ERH, ERI1, ERICH1, ERLEC1, ERLIN1, ERMARD, ERMP1, ERVK3-1, ESCO1, ESCO2, ESD, ESRP2, ESRRA, ESYT1, ETFA, ETFB, ETHE1, ETS1,
ETV1, ETV3, ETV4, ETV5, ETV6, ETV7, EVI5, EVI5L, EVL, EVPL, EXD1, EXD2, EXD3, EXO1, EXO5, EXOC2, EXOC4, EXOC5, EXOC6B, EXOC8, EXOSC3, EXOSC4, EXOSC5, EXOSC6, EXOSC8,
EXOSC9, EXPH5, EXTL2, EYA1, EYA3, EZH1, F11R, F3, F5, F8, FAAH, FAAP100, FAAP20, FABP2, FAF1, FAHD1, FAIM2, FAM107B, FAM110A, FAM111B, FAM117A, FAM117B, FAM120AOS, FAM135A, FAM13A,
FAM149B1, FAM151B, FAM156A, FAM167A, FAM174A, FAM174B, FAM177A1, FAM187A, FAM199X, FAM219B, FAM222B, FAM227B, FAM228B, FAM229B, FAM240B, FAM24B, FAM32A, FAM3A, FAM3C, FAM53B, FAM53C, FAM76B, FAM81A, FAM89B, FAN1,
FANCC, FANCL, FANK1, FARS2, FAS, FASTK, FASTKD3, FASTKD5, FAT1, FAT3, FAXDC2, FBF1, FBL, FBLIM1, FBLN1, FBRS, FBXL13, FBXL14, FBXL17, FBXL18, FBXL19, FBXL7, FBXL8, FBXO2, FBXO27,
FBXO28, FBXO31, FBXO32, FBXO4, FBXO44, FBXO45, FBXO46, FBXO9, FBXW2, FBXW7, FBXW9, FCHO1, FCHO2, FCRLA, FDPS, FDX1, FDXR, FECH, FEM1A, FEM1B, FER, FERMT2, FERRY3, FEZF1, FGD6,
FGF1, FGF11, FGF17, FGF18, FGF19, FGF23, FGF9, FGFBP3, FGFR1, FGFR1OP2, FGFR2, FGFR4, FGL2, FHAD1, FHL1, FILIP1, FIRRM, FIZ1, FKBP10, FKBP14, FKBP1A, FKBP2, FKBP5, FKBP7, FKRP,
FLOT1, FLT3LG, FLYWCH1, FMN1, FMN2, FMNL2, FMO5, FNBP1, FNBP4, FNDC11, FNDC3A, FNDC3B, FNIP1, FNIP2, FNTA, FOSB, FOSL1, FOSL2, FOXA2, FOXB1, FOXC1, FOXC2, FOXJ1, FOXJ2, FOXJ3,
FOXK2, FOXL1, FOXM1, FOXN3, FOXO3, FOXP1, FOXP2, FOXRED1, FOXRED2, FRA10AC1, FRAS1, FRAT1, FREM1, FREM2, FRG1, FRMD4A, FRMD4B, FRMD5, FRMD6, FRMPD2, FSAF1, FSBP, FSD2, FSTL4, FTCDNL1,
FTO, FTSJ3, FUBP1, FUNDC1, FUNDC2, FXR2, FYN, FZD1, FZD2, FZD5, FZD8, G0S2, G2E3, G3BP1, G6PC3, GAB1, GABARAP, GABARAPL1, GABBR1, GABPA, GABPB1, GABPB2, GABRQ, GAD1, GADD45G,
GADL1, GALE, GALK1, GALK2, GALM, GALNT11, GALNT12, GALNT3, GALNTL5, GANC, GAP43, GAPDH, GAR1, GARRE1, GART, GAS1, GAS2L1, GAS2L3, GAS6, GASK1A, GATA6, GATAD2A, GATAD2B, GATB, GATC,
GBA1, GBE1, GBF1, GBX1, GC, GCDH, GCHFR, GCNT2, GCSH, GDE1, GDF11, GDF5, GDI1, GEM, GEMIN2, GEMIN6, GEMIN7, GFAP, GFER, GFI1, GFI1B, GFM1, GFM2, GFRA1, GFRA2,
GFRA3, GGA1, GGA3, GGH, GGN, GGNBP2, GGPS1, GGT6, GGT7, GHDC, GHITM, GIGYF2, GIN1, GINS1, GINS3, GIPC1, GIPC2, GJA1, GK, GLB1L3, GLCE, GLG1, GLI1, GLI2, GLI3,
GLIPR1, GLIS1, GLIS2, GLRX, GLRX5, GLT8D1, GLT8D2, GLUD1, GLUL, GMDS, GMPPB, GNA13, GNAI1, GNAI2, GNAL, GNAO1, GNAQ, GNAS, GNB2, GNE, GNG12, GNGT1, GNL1, GNLY, GNS,
GOLGA1, GOLGA3, GOLM2, GOLPH3, GOLPH3L, GON7, GORASP2, GOSR1, GPA33, GPALPP1, GPATCH4, GPATCH8, GPBP1L1, GPC6, GPCPD1, GPI, GPKOW, GPM6A, GPN1, GPR107, GPR108, GPR12, GPR146, GPR158, GPR162,
GPR183, GPR19, GPR37, GPR39, GPRASP3, GPRC5A, GPRC5B, GPRC5C, GPS1, GPS2, GPSM2, GPX1, GRAMD1A, GRAMD1B, GRAMD4, GRB2, GREB1L, GREM2, GRHL3, GRIN2B, GRINA, GRIP1, GRK6, GRPEL1, GRSF1,
GSAP, GSE1, GSK3B, GSPT1, GSR, GSTCD, GSTM3, GSTO1, GSTP1, GTF2A1, GTF2B, GTF2E1, GTF2F2, GTF2H3, GTF2H4, GTF2I, GTF3C3, GTF3C5, GTPBP1, GTPBP10, GTPBP2, GTPBP3, GTPBP4, GTSE1, GUCD1,
GUCY1B1, GUK1, GXYLT1, GXYLT2, GYG1, GYS1, GZF1, H1-0, H1-10, H1-2, H2AC11, H2AC20, H2AZ1, H2AZ2, H2BC11, H2BC15, H2BC18, H2BC21, H2BC26, H2BC5, H3-3A, H3C1, H4C1, HACD2, HACD3,
HADH, HAGH, HAPLN1, HARS1, HARS2, HAS3, HAT1, HAUS1, HAUS4, HAUS5, HAUS8, HAX1, HBP1, HBS1L, HCFC2, HDAC3, HDAC4, HDAC5, HDAC8, HDGF, HDGFL2, HDGFL3, HDHD2, HDLBP, HEATR1,
HEATR5A, HEBP1, HEBP2, HECTD1, HECTD3, HECTD4, HECW1, HECW2, HELB, HELLS, HELQ, HELT, HELZ, HEMK2, HEPHL1, HERC3, HERC5, HERC6, HERPUD1, HERPUD2, HES1, HES4, HES6, HEXA, HEXB,
HEXD, HEXIM1, HEXIM2, HEY1, HEY2, HGFAC, HGS, HHEX, HIBADH, HIC1, HIF1A, HIF1AN, HIGD1A, HIGD2B, HIKESHI, HILPDA, HINT2, HIP1R, HIRA, HIRIP3, HIVEP1, HIVEP3, HLA-DMA, HLA-DQA1, HLCS,
HLF, HM13, HMBOX1, HMBS, HMCN1, HMGA1, HMGA2, HMGB1, HMGCL, HMGCS1, HMGN3, HMGN4, HMGXB3, HMGXB4, HMOX1, HMOX2, HMX3, HNMT, HNRNPA0, HNRNPA1, HNRNPA2B1, HNRNPAB, HNRNPC, HNRNPD, HNRNPDL,
HNRNPF, HNRNPH1, HNRNPL, HNRNPM, HNRNPR, HNRNPU, HNRNPUL1, HOGA1, HOMER1, HOMEZ, HOOK2, HOXA1, HOXA10, HOXA13, HOXA3, HOXA4, HOXA5, HOXA6, HOXA7, HOXA9, HOXB2, HOXB3, HOXB4, HOXB6, HOXB8,
HOXB9, HOXC13, HOXC4, HOXC5, HOXC6, HOXC9, HOXD10, HOXD11, HOXD3, HOXD8, HP1BP3, HPCA, HPGD, HRK, HROB, HS6ST2, HSCB, HSD17B10, HSD17B11, HSD17B12, HSD17B4, HSD17B7, HSDL2, HSF2, HSP90AA1,
HSP90AB1, HSPA14, HSPA1A, HSPA1B, HSPA4, HSPA8, HSPA9, HSPB1, HSPB3, HSPB6, HSPBAP1, HSPD1, HSPE1, HSPE1-MOB4, HSPG2, HSPH1, HTR3B, HUS1, HYAL2, HYAL3, HYI, HYKK, IBTK, ICA1L, ICAM4,
ICAM5, ICE1, ICE2, ID2, ID3, ID4, IDH1, IDH3G, IDI1, IER3, IFI27L1, IFI27L2, IFI35, IFI6, IFNLR1, IFRD1, IFT22, IFT25, IFT27, IFT56, IFTAP, IGDCC3, IGDCC4, IGF1R, IGF2BP3,
IGFBP5, IGFBP7, IGFL2, IGFL4, IGHMBP2, IGHV1-3, IGHV3-73, IGLV6-57, IGSF3, IGSF9, IGSF9B, IKBIP, IKBKG, IKZF3, IKZF4, IL15RA, IL17RB, IL1B, IL23A, IL33, IL4I1, IL4R, IL5, IL6ST, ILF3,
ILRUN, IMMP1L, IMMP2L, IMP3, IMPDH1, IMPG2, INAFM1, ING1, ING2, ING4, INHBA, INIP, INKA2, INO80C, INO80E, INPP4B, INPP5J, INSM1, INSR, INTS1, INTS10, INTS12, INTS14, INTS2, INTS3,
INTS4, INTS5, INTS6, INTS8, INTS9, IP6K2, IPCEF1, IPMK, IPO11, IPO13, IPO4, IQGAP2, IQSEC1, IQUB, IRF1, IRF8, IRF9, IRGQ, IRS2, IRX3, IRX4, IRX5, ISG15, ISG20, ISG20L2,
ISLR2, ISOC1, ISOC2, IST1, ISYNA1, ITGA1, ITGA11, ITGA3, ITGB1BP1, ITGB1BP2, ITGB3BP, ITGB6, ITPKC, ITPR1, ITPR2, ITPRIPL2, ITSN1, ITSN2, IVD, IZUMO1, IZUMO4, JADE1, JADE2, JAKMIP2, JAM2,
JAM3, JARID2, JMJD1C, JMJD4, JMY, JRK, JUN, JUNB, JUND, JUP, KANK1, KANK2, KANSL1, KANSL1L, KANSL3, KANTR, KARS1, KAT6A, KAT6B, KAT7, KATNA1, KATNAL1, KATNB1, KAZALD1, KAZN,
KBTBD11, KBTBD3, KBTBD4, KBTBD6, KBTBD7, KCNAB1, KCNC3, KCNG1, KCNG3, KCNH1, KCNIP2, KCNJ13, KCNJ2, KCNJ4, KCNJ5-AS1, KCNK1, KCNK5, KCTD1, KCTD10, KCTD15, KCTD18, KCTD20, KCTD5, KCTD9, KDELR1,
KDM1A, KDM1B, KDM3A, KDM3B, KDM4A, KDM4B, KDM5A, KDM5B, KDM5C, KDM6A, KDM8, KDSR, KHDC1, KHDRBS1, KHSRP, KIAA0232, KIAA0319, KIAA0319L, KIAA0825, KIAA1217, KIAA1586, KIAA2013, KIF13B, KIF18A, KIF18B,
KIF1B, KIF20B, KIF21B, KIF22, KIF23, KIF2A, KIF2C, KIF3B, KIF5C, KIFAP3, KIFC1, KIN, KLC2, KLF11, KLF13, KLF14, KLHDC10, KLHDC2, KLHDC3, KLHDC8A, KLHDC9, KLHL12, KLHL20, KLHL25, KLHL28,
KLHL32, KLHL41, KLHL42, KLHL7, KLK10, KLLN, KLRC4-KLRK1, KLRG1, KLRK1, KMT2A, KMT5A, KNTC1, KPNA1, KPNA2, KPNB1, KRABD2, KRAS, KREMEN1, KRIT1, KRR1, KRT13, KRT4, KRT7, KRT8, KRT80,
KRTCAP2, KRTDAP, KSR1, KSR2, KYAT1, L2HGDH, LACC1, LACTB, LAMA3, LAMA4, LAMB1, LAMB3, LAMP1, LAMP3, LAMTOR1, LAMTOR2, LAMTOR4, LAMTOR5, LANCL1, LAPTM4A, LARP1, LARP4, LARP6, LAS1L, LASP1,
LATS1, LATS2, LBHD1, LCA5, LDB3, LDHB, LDLR, LEF1, LEFTY2, LEMD3, LENEP, LETM2, LETMD1, LGALS1, LGALS3BP, LGALS8, LGR4, LHFPL5, LHX1, LHX2, LHX4, LIAT1, LIFR, LIG3, LIMA1,
LIMCH1, LIMK1, LIMS2, LIN28B, LIN54, LIN7C, LIN9, LIPA, LITAF, LIX1, LLGL2, LMAN1, LMAN2, LMBR1, LMBR1L, LMBRD2, LMF2, LMLN, LMNB1, LMNTD1, LMOD1, LMX1B, LNP1, LNPEP, LNPK,
LOC645967, LONP1, LONRF1, LPAR6, LPIN1, LPXN, LRBA, LRCH1, LRCH3, LRCOL1, LRGUK, LRIG2, LRIG3, LRMDA, LRP11, LRP12, LRP1B, LRP2, LRP3, LRP6, LRPPRC, LRRC1, LRRC17, LRRC20, LRRC23,
LRRC27, LRRC31, LRRC34, LRRC36, LRRC37B, LRRC40, LRRC41, LRRC42, LRRC46, LRRC47, LRRC49, LRRC52, LRRC58, LRRC7, LRRC75B, LRRC8A, LRRC8B, LRRC8D, LRRC9, LRRN4, LRWD1, LSG1, LSM14A, LSM4, LSM6,
LSR, LTA4H, LTAP1, LTBP1, LTBP3, LTBR, LTK, LTN1, LUC7L, LUC7L2, LURAP1, LY6K, LYPD3, LYPD5, LYPLAL1, LYRM2, LYRM4, LYRM7, LYSMD1, LYSMD3, LYSMD4, LZIC, LZTFL1, LZTR1, LZTS2,
M6PR, MACF1, MACIR, MACROD2, MACROH2A1, MAD2L1, MAD2L1BP, MADD, MAF, MAFB, MAFG, MAFK, MAGEF1, MAGI1, MAGOH, MAIP1, MAK, MAML1, MAML3, MAN1A1, MAN1C1, MAN2A1, MAN2A2, MAN2C1, MANBAL,
MANEAL, MANSC4, MAP1A, MAP1B, MAP1LC3B, MAP1S, MAP2K2, MAP2K5, MAP2K6, MAP3K12, MAP3K14, MAP3K21, MAP3K4, MAP3K6, MAP3K7, MAP3K8, MAP4K1, MAP7, MAP7D1, MAPK14, MAPK4, MAPK6, MAPK7, MAPKAP1, MAPKBP1,
MAPRE2, MAPT, MARCHF10, MARCHF3, MARCHF6, MARCHF7, MARCHF8, MARCHF9, MARF1, MARK1, MARK2, MARK3, MARK4, MARS1, MASP1, MAST1, MAST2, MAST4, MASTL, MAT2A, MATR3, MB, MB21D2, MBD1, MBD2,
MBD6, MBLAC2, MBNL1, MBNL2, MBTD1, MBTPS2, MCAM, MCAT, MCC, MCCC1, MCCC2, MCEE, MCF2L, MCF2L2, MCFD2, MCL1, MCM10, MCM3AP, MCM4, MCM5, MCM7, MCM9, MCOLN3, MCRIP1, MCRIP2,
MCTS1, MCUR1, MDC1, MDFIC, MDH1, MDH2, MDK, MDM2, MDM4, MDN1, ME1, ME2, MEA1, MECOM, MECR, MED11, MED12L, MED13L, MED14, MED15, MED17, MED18, MED20, MED23, MED26,
MED27, MED29, MED30, MED31, MED7, MED9, MEF2A, MEF2B, MEF2C, MEF2D, MEGF11, MEGF8, MEGF9, MEIS1, MEIS2, MEMO1, MEOX1, MESD, METAP1D, METAP2, METTL1, METTL13, METTL15, METTL16, METTL18,
METTL21A, METTL25, METTL25B, METTL26, METTL3, METTL6, METTL8, METTL9, MEX3C, MFAP1, MFAP3L, MFGE8, MFN2, MFSD11, MFSD12, MFSD6, MGA, MGAT1, MGAT4A, MGAT4B, MGAT5, MGAT5B, MIA, MIA-RAB4B, MIA2,
MIA3, MICAL3, MICB, MICOS10, MICOS10-NBL1, MID1IP1, MID2, MIDEAS, MIEF1, MIEN1, MIER1, MIER3, MIGA1, MIGA2, MIIP, MINDY2, MINDY3, MIR9-1HG, MIS18A, MITD1, MITF, MKKS, MKLN1, MKNK1, MKNK2,
MKRN2, MKRN3, MLEC, MLLT10, MLLT3, MLLT6, MLX, MLXIP, MMACHC, MMP11, MMP26, MNAT1, MND1, MNT, MOB3A, MOB4, MOCS3, MON1A, MON1B, MORC3, MORF4L1, MORF4L2, MOSPD1, MPC1, MPC2,
MPDU1, MPG, MPHOSPH10, MPHOSPH6, MPHOSPH9, MPI, MPLKIP, MPP1, MPP2, MPP7, MPPED1, MPPED2, MPZL1, MPZL3, MRFAP1L1, MRM1, MROH8, MRPL1, MRPL10, MRPL13, MRPL15, MRPL16, MRPL17, MRPL18, MRPL21,
MRPL22, MRPL24, MRPL27, MRPL28, MRPL30, MRPL33, MRPL36, MRPL37, MRPL38, MRPL39, MRPL4, MRPL40, MRPL41, MRPL44, MRPL45, MRPL47, MRPL48, MRPL51, MRPL52, MRPL54, MRPL55, MRPL58, MRPS14, MRPS15, MRPS16,
MRPS18C, MRPS2, MRPS22, MRPS23, MRPS24, MRPS27, MRPS28, MRPS30, MRPS31, MRPS33, MRPS34, MRPS7, MRS2, MRTFA, MRTFB, MS4A8, MSANTD4, MSH5, MSI2, MSL1, MSL2, MSRB1, MT-ND1, MT-ND6, MTA1
